GAD Gene-Disease Associations
Organism: Homo sapiens
Source: Harmonizome
Gene-disease associations curated from genetic association studies

## beta-thalassemia; cholelithiasis
disease cluster belonging to disease group hematological (Genetic Association Database)
Genes: UGT1A1

## cancer; thromboembolism, venous
disease cluster belonging to disease group cancer (Genetic Association Database)
Genes: TAF1

## autoimmune diseases; chromosome aberrations; chromosome abnormality; turner syndrome; xo syndrome
disease cluster belonging to disease group immune (Genetic Association Database)
Genes: PTPN22

## leukemia, lymphocytic, acute, l1; precursor cell lymphoblastic leukemia-lymphoma; prenatal exposure delayed effects
disease cluster belonging to disease group cancer (Genetic Association Database)
Genes: CYP2E1, GSTM1, NQO1

## cholesterol, hdl; triglycerides; atherosclerosis, coronary
disease cluster belonging to disease group metabolic (Genetic Association Database)
Genes: ABCA1, CETP, HLA-A, LPL, SERPINE1

## carcinoma, squamous cell; cervical intraepithelial neoplasia; uterine cervical neoplasms
disease cluster belonging to disease group cancer (Genetic Association Database)
Genes: ERCC2, ERCC5, REV1, XRCC3

## hepatitis c, chronic; iron overload; porphyria cutanea tarda
disease cluster belonging to disease group infection (Genetic Association Database)
Genes: HFE, TFR2

## large cell lymphoblastic lymphoma; precursor cell lymphoblastic leukemia-lymphoma
disease cluster belonging to disease group cancer (Genetic Association Database)
Genes: MTHFR

## leukemia, pre-b-cell; neurotoxicity syndromes; precursor b-cell lymphoblastic leukemia-lymphoma
disease cluster belonging to disease group cancer (Genetic Association Database)
Genes: CYP3A5

## diabetes mellitus type ii; diabetes mellitus, type 2; hypertriglyceridemia
disease cluster belonging to disease group metabolic (Genetic Association Database)
Genes: HNF1A

## coronary disease; coronary heart disease; dilatation, pathologic
disease cluster belonging to disease group cardiovascular (Genetic Association Database)
Genes: ACE

## cone degeneration
disease cluster belonging to disease group vision (Genetic Association Database)
Genes: GUCA1A, GUCA1B

## cholelithiasis; recurrence
disease cluster belonging to disease group unknown (Genetic Association Database)
Genes: APOE

## stress (tako-tsubo) cardiomyopathy
disease cluster belonging to disease group unknown (Genetic Association Database)
Genes: AR

## total serum calcium
disease cluster belonging to disease group metabolic (Genetic Association Database)
Genes: CASR

## cholesterol; triglycerides; glucose tolerance; beta-cell function; insulin; lipids
disease cluster belonging to disease group metabolic (Genetic Association Database)
Genes: PRKAG2

## carcinoma, hepatocellular; lcc - liver cell carcinoma; liver cirrhosis; liver neoplasms; siderosis
disease cluster belonging to disease group cancer (Genetic Association Database)
Genes: HFE

## stroke, hemorrhagic
Genes: F13A1, SERPINA3

## thyroiditis, chronic lymphocytic
disease cluster belonging to disease group unknown (Genetic Association Database)
Genes: CTLA4, HLA-DRB4, TG

## serotonin plasma membrane transport proteins
disease cluster belonging to disease group neurological (Genetic Association Database)
Genes: GALM

## cystic kidney diseases; kidney diseases, cystic; leber congenital amaurosis; optic atrophies, hereditary; vision disorders
disease cluster belonging to disease group unknown (Genetic Association Database)
Genes: IQCB1

## fetal hemoglobin levels
A fetal hemoglobin measurement is the quantification of fetal hemoglobin typically measured in the blood of children for diagnosis of congenital disease. (Experimental Factor Ontology, EFO_0004576)
Genes: BCL11A, HBB

## achlorhydria; duodenal ulcer; gastritis, atrophic; peptic ulcer; recurrence
disease cluster belonging to disease group unknown (Genetic Association Database)
Genes: IL1B, IL1RN

## diabetes mellitus, type 1; hypoglycemia
disease cluster belonging to disease group immune (Genetic Association Database)
Genes: ACE, AGT, AGTR1, AGTR2

## malaria, falciparum; parasitemia; sickle cell trait
disease cluster belonging to disease group infection (Genetic Association Database)
Genes: HBB

## breast neoplasms; neutropenia
disease cluster belonging to disease group cancer (Genetic Association Database)
Genes: HNF4A, NR1I2, NR1I3

## f12 plasma deficiency, moderate
disease cluster belonging to disease group unknown (Genetic Association Database)
Genes: F12

## cholesterol, hdl; lipids
disease cluster belonging to disease group metabolic (Genetic Association Database)
Genes: APOA1

## disease models, animal; long qt syndrome
disease cluster belonging to disease group unknown (Genetic Association Database)
Genes: SNTA1

## cortisol response to opioid blockade
disease cluster belonging to disease group metabolic (Genetic Association Database)
Genes: OPRM1

